# D-xylulose reductase activity

Organism: Rattus norvegicus
Source: Gene Ontology annotations
Aspect: molecular function
Evidence codes: IEA electronic annotation; ISO sequence orthology; ISS sequence or structural similarity

Catalysis of the reaction: NAD+ + xylitol = D-xylulose + H+ + NADH.

Genes annotated directly (1):
- Sord (sorbitol dehydrogenase): enables, IEA; ISS; ISO

Identifier: GO:0046526
Synonyms: xylitol dehydrogenase activity
Parent terms: is a oxidoreductase activity, acting on the CH-OH group of donors, NAD or NADP as acceptor; is a hexitol dehydrogenase activity
